Pathway: Hedgehog
Species: Mus musculus
Database: Institute of Bioinformatics, Enrichment Map gene sets
Note: members projected from human orthologs

Genes (27):
- Arrb2 (arrestin, beta 2)
- Boc (BOC cell adhesion associated, oncogene regulated)
- Cdk8 (cyclin dependent kinase 8)
- Ctnnb1 (catenin beta 1)
- Dhh (desert hedgehog)
- Dyrk1a (dual-specificity tyrosine phosphorylation regulated kinase 1a)
- Gas1 (growth arrest specific 1)
- Gli1 (GLI-Kruppel family member GLI1)
- Gli2 (GLI-Kruppel family member GLI2)
- Gli3 (GLI-Kruppel family member GLI3)
- Grk2 (G protein-coupled receptor kinase 2)
- Hhip (Hedgehog-interacting protein)
- Ihh (Indian hedgehog)
- Kif27 (kinesin family member 27)
- Med1 (mediator complex subunit 1)
- Med12 (mediator complex subunit 12)
- Med23 (mediator complex subunit 23)
- Med6 (mediator complex subunit 6)
- Prkaca (protein kinase, cAMP dependent, catalytic, alpha)
- Ptch1 (patched 1)
- Ptch2 (patched 2)
- Sap18b (Sin3A-associated polypeptide 18B)
- Shh (sonic hedgehog signaling molecule)
- Smo (smoothened, frizzled class receptor)
- Stk36 (serine/threonine kinase 36)
- Sufu (SUFU negative regulator of hedgehog signaling)
- Ywhae (tyrosine 3-monooxygenase/tryptophan 5-monooxygenase activation protein, epsilon polypeptide)
